microRNA set: regulation of Arp2/3 complex-mediated actin nucleation
Species: Homo sapiens
Database: miEAA, miRPathDB GO Biological process mature

microRNAs (2):
- hsa-miR-155-5p
- hsa-miR-5681b
